Organism: Pseudomonas aeruginosa PAO1
Source: Gene Ontology annotations
Aspect: biological process
Evidence codes: IEA electronic annotation

Genes annotated directly (2):
- PA3109 (hypothetical protein): involved in, IEA
- pchF (pyochelin synthetase): involved in, IEA

GO term: toxin biosynthetic process
The chemical reactions and pathways resulting in the formation of toxin, a poisonous compound (typically a protein) that is produced by cells or organisms and that can cause disease when introduced into the body or tissues of an organism.
Identifier: GO:0009403
Synonyms: toxin anabolism; toxin biosynthesis; toxin formation; toxin synthesis
Parent terms: is a toxin metabolic process; is a secondary metabolite biosynthetic process
